Gene set: DNA-binding transcription activator activity, RNA polymerase II-specific
Species: Homo sapiens
Database: Harmonizome dataset GO Molecular Function Annotations 2023
Description: Interacting selectively and non-covalently with a sequence of DNA that is in the transcription regulatory region for RNA polymerase II (RNAP II) in order to activate or increase the frequency, rate or extent of transcription from the RNAP II promoter. (Gene Ontology, GO_0001228)
Link: http://amigo.geneontology.org/amigo/term/GO:0001228
Set type: molecular function
Association: gene-molecular function associations from curated gene annotations
Measurement: association by literature curation

Genes (349):
NFYB, GLIS3, STAT3, E4F1, SOX9, KLF6, HOXD4, NEUROG3, E2F4, ETV4, ZNF639, IRF5, NKX2-2, HOXD3, PSG1, PPARA, RELA, JUN, CREB3L3, ZNF750, ZBTB16, RFX6, IRX6, UBP1, ELF3,
MYBL2, ZNF33B, NFIC, FOXJ2, NR4A3, HAND1, MYC, PRKRA, ELK1, HOXA1, KLF4, MEF2C, HOXA7, SMAD3, ZNF606, TFCP2L1, RFX5, AKR1B1, FOXO4, ZNF208, USF3, RAX2, NR1H2, HHEX, NPAS4,
IRF3, NHLH1, TFEC, YY1, PHOX2A, GABPA, MYB, HNF1A, NKX6-3, ZNF345, POU2F1, MEIS3P2, TFDP1, ETV1, BORCS8-MEF2B, TFAP2C, IRF1, ZNF224, TFAP2A, GARS1, CEBPA, ZNF24, FOXF1, ZNF780B, ZNF143,
SPIB, GTF2I, KLF7, FOXI1, HOXB2, ZBTB17, EGR1, FOSL2, ERG, ELK3, MYOD1, ZNF658, NFKB1, DLX5, TCF21, LOC100533646, MYOG, NKX2-5, KLF10, TCF12, TP53, MYBL1, PLAG1, DBP, IKZF3,
SHOX, ZNF91, CEBPE, UBA2, ATF2, ESR1, CREB3, CASZ1, PRRX1, NR1I2, HAND2, ZNF597, STAT6, ZNF384, TBX5, IRX3, GRHL1, POU4F2, NFE2L1, MZF1, ZIC3, RUNX1, TCF4, ZNF300, KLF5,
NRL, ZNF493, DUX5, ZNF48, ATF5, NKRF, ZFP62, REL, SCX, NR1H4, ZNF580, CEBPG, YY2, MYCN, FOXC2, ELF1, NR2E3, SOX30, ONECUT2, RXRB, ZNF227, HOXB1, GFI1B, ZNF729, PRDM2,
OSR2, ATF1, ZNF473, ZNF268, TCF3, STAT5B, ZNF594, MIXL1, EPAS1, ZNF319, ZNF585A, ZNF76, HOXC11, MEIS3P1, TFCP2, CLOCK, FOXF2, ZNF786, LITAF, CDKN2AIP, SRF, NR3C1, PLAGL1, FOXK2, ZNF395,
ZNF574, ELK4, GATA4, GLIS1, ZNF445, CRX, ZNF43, MELTF, CREB3L1, TFDP2, POU4F1, ESRRB, ZNF112, HOXC10, FOS, GATA3, RFXANK, HSF2, PLSCR1, MEIS2, NR1I3, CDC5L, ZNF600, TP73, OTX1,
FOXD2, PGR, BARX2, PLAGL2, ZNF484, ETS1, WT1, SREBF1, RREB1, HOXC4, SATB2, NFKB2, NKX2-8, ZNF33A, ZNF267, ZNF717, ZSCAN21, FOXJ3, SOX10, FOXO1, LEF1, SALL2, LHX4, FOXA1, NFAT5,
ALX4, ZNF836, ZNF107, ZNF521, ZNF808, INSL3, SIX1, HOXB7, GATA1, NEUROD1, CREB1, ZFY, SOX4, ZNF814, ONECUT1, SP7, HOXB3, TFAP4, NFATC1, OTX2, ELF4, NFYC, SOX12, ETV5, ZNF226,
IRF4, HIF1A, CDX4, PBX2P1, CREBRF, ATF3, FOXC1, ZNF99, RBPJ, ZNF850, ATF6, ALX1, MITF, ZBED1, PRDM16, ZNF71, HNF4G, SOX18, TLX2, PRDM15, FOXO3, IRF2, ZNF845, TBX3, ZNF197,
ZNF841, NFIB, FOXJ1, EHF, NKX2-6, MAFF, DUX4L1, CTCFL, HSF1, SMAD4, EGR4, ZNF485, FOXR1, GMEB1, SOX11, FOXH1, LOC122539214, SMAD2, MECOM, NR4A2, ZNF615, GLI1, LHX3, HOXD8, ZNF229,
ZNF668, RFX4, MEOX2, PHOX2B, GCM1, NR2C2, PRDM4, ZNF782, NFATC3, GRHL2, ZNF784, KLF15, ZNF721, ZNF658B, EGR2, HNF4A, ATF6B, E2F2, VEZF1, ZNF770, HINFP, ZFX, ZNF175, HOXA5, ZNF544,
TFAP2B, POU4F3, ZNF629, MEIS1, GRHL3, ZNF585B, HOXD13, NFIA, E2F3, DDIT3, SIX3, ATF4, RFXAP, POU2F3, ATMIN, ZBED4, NR4A1, MLXIP, HOXA10, SOX17, VENTX, CDX1, MEF2A, GLIS2
